# decreased compact bone volume

Organism: Rattus norvegicus
Source: Rat Genome Database, Mammalian Phenotype annotations

less than normal amount of space occupied by compact bone tissue in the skeleton

Genes whose perturbation gives this phenotype (1):
- Cftr (CF transmembrane conductance regulator): PMID:29190650

Identifier: MP:0010965
Synonyms: decreased cortical bone volume; reduced compact bone volume; reduced cortical bone volume
Parent terms: is a decreased bone volume; is a abnormal compact bone volume
